# FMN adenylyltransferase activity

Organism: Drosophila melanogaster
Source: Gene Ontology annotations
Aspect: molecular function
Evidence codes: IBA biological aspect of ancestor; IEA electronic annotation; ISS sequence or structural similarity

Catalysis of the reaction: ATP + FMN = diphosphate + FAD.

Genes annotated directly (2):
- Flad1 (Flavin adenine dinucleotide synthetase 1): enables, IEA; ISS; IBA
- Flad2 (Flavin adenine dinucleotide synthetase 2): enables, IEA; ISS; IBA

Identifier: GO:0003919
Synonyms: ATP:FMN adenylyltransferase activity
Parent terms: is a adenylyltransferase activity
